Organism: Caenorhabditis elegans
Source: WormEnrichr library GO Biological Process AutoRIF
Set type: genes linked to the term through PubMed papers that mention both

Genes (67):
age-1, mec-4, daf-2, sgk-1, nhr-67, nhr-10, rme-4, dat-1, inx-1, nhr-68, daf-16, osm-11, lin-12, unc-13, ins-4, unc-63, gcy-35, dlk-1, ins-18, gbb-2, glr-1, ins-1, flr-4, unc-29, daf-3,
daf-8, lag-2, hsp-16.2, nhr-25, daf-14, glr-5, lin-32, lev-8, gcy-22, sup-26, ins-17, ador-1, nhr-1, ins-6, nfyb-1, acc-1, egl-43, daf-28, rab-5, ced-5, gcy-5, nhr-8, unc-49, str-217, ist-1,
akt-1, flcn-1, ced-1, ced-2, daf-5, ssu-1, ins-7, atgl-1, lin-3, nhr-49, acc-2, sod-3, rho-1, npr-1, rab-35, tbc-10, dop-1

Gene list: receptor metabolic process (GO:0043112)
